# transforming growth factor beta receptor binding

Organism: Homo sapiens
Source: Harmonizome dataset GO Molecular Function Annotations 2023
Set type: molecular function
Association: gene-molecular function associations from curated gene annotations
Measurement: association by literature curation

Interacting selectively and non-covalently with the transforming growth factor beta receptor. (Gene Ontology, GO_0005160)

Genes (19):
AMH, BAMBI, ENG, FERMT2, FKBP1A, INHBC, LRG1, SMAD2, SMAD3, SMAD6, SMAD7, TGFB1, TGFB2, TGFB3, TGFBR1, TGFBR2, TGFBR3, TGFBRAP1, USP15

Link: http://amigo.geneontology.org/amigo/term/GO:0005160
